Organism: Mus musculus
Source: Mouse Genome Informatics, Mammalian Phenotype annotations of single-gene genotypes

Genes whose perturbation gives this phenotype (3):
- Gnrh1 (gonadotropin releasing hormone 1): Gnrh1<hpg>/Gnrh1<hpg> PMID:198666
- crsp (cryptorchidism with white spotting, deletion region): crsp/crsp PMID:11353515
- Prl3c1 (prolactin family 3, subfamily c, member 1): Prl3c1<tm1(KOMP)Vlcg>/Prl3c1<tm1(KOMP)Vlcg> PMID:28576872

Further genes annotated to more specific terms (9):
- Ar (androgen receptor)
- Cyp11a1 (cytochrome P450, family 11, subfamily a, polypeptide 1)
- Foxp3 (forkhead box P3)
- Hoxa10 (homeobox A10)
- Hsp90aa1 (heat shock protein 90, alpha (cytosolic), class A member 1)
- hubb (hyper-unconjugated bilirubinemia)
- Lbr (lamin B receptor)
- Lhcgr (luteinizing hormone/choriogonadotropin receptor)
- Rgsc1085

Phenotype: abnormal scrotum morphology
any structural anomaly of the external sac of skin that encloses the testes
Identifier: MP:0002669
Parent terms: is a abnormal external male genitalia morphology
Child terms with annotated genes: enlarged scrotum (2); absent scrotum (5); small scrotum (2)
